# nonsyndromic congenital nail disorder 8

Organism: Homo sapiens
Source: Alliance of Genome Resources disease annotations
Evidence codes: IAGP association of genotype and phenotype

A nonsyndromic congenital nail disorder that is characterized by dystrophy of the toenails only.

Associated genes (1):
- COL7A1 (collagen type VII alpha 1 chain): implicated, IAGP

Identifier: DOID:0080086
Synonyms: isolated toenail dystrophy; NDNC8
Parent terms: is a autosomal dominant disease; is a nonsyndromic congenital nail disorder
